# deNEDDylase activity

Organism: Arabidopsis thaliana
Source: Gene Ontology annotations
Aspect: molecular function
Evidence codes: IBA biological aspect of ancestor; IDA direct assay; IEA electronic annotation

An isopeptidase activity that cleaves NEDD8 from a target protein to which it is conjugated.

Genes annotated directly (3):
- CSN5B (COP9-signalosome 5B): enables, IBA
- AT5G60190 (Cysteine proteinases superfamily protein): enables, IDA PMID:16920872; IEA; IBA
- CSN5A (COP9 signalosome 5A): enables, IBA

Identifier: GO:0019784
Synonyms: NEDD8-specific protease activity
Parent terms: is a ubiquitin-like protein peptidase activity
